Set: presynaptic
Species: Homo sapiens
Database: Harmonizome dataset GeneRIF Biological Term Annotations
Set type: biological term
Association: gene-biological term associations from literature-supported statements describing functions of genes
Measurement: association by literature curation

Genes (66):
ADAM10, ADRA2B, AP2M1, APP, ATXN2, BACE1, BSN, CACNA1A, CACNA2D1, CADM1, CHAT, DAO, DRD2, FMR1, FUS, GABBR1, GABBR2, GP1BB, GRIA2, GRIK1, GRM2, HCN1, HTR1B, HTR1D, IFNA1,
KCNA4, LPL, LRFN5, LRRK2, MADD, MAPK8IP3, MAPT, MUSK, NPY, NTRK2, OPRM1, P2RX1, PPARG, PPFIA1, PRF1, RAB3A, RAB3B, RAB3GAP2, RAD51, RAD51B, RAD51C, RIMS1, RPA1, RPH3A, SCT,
SLC17A7, SLC6A2, SLC6A3, SLC6A4, SLC6A5, SNCA, SOD1, STX1A, STX1B, TACR2, THBS4, TOR1A, TPRG1L, TRPV1, WASHC5, YWHAZ
